triglyceride-rich lipoprotein particle remodeling
Homo sapiens, Harmonizome dataset GO Biological Process Annotations 2023

The acquisition, loss or modification of a protein or lipid within a triglyceride-rich lipoprotein particle, including the hydrolysis of triglyceride by lipoprotein lipase, with the subsequent loss of free fatty acid, and the transfer of cholesterol esters to a triglyceride-rich lipoprotein particle by cholesteryl ester transfer protein (CETP), with the simultaneous transfer of triglyceride from a triglyceride-rich lipoprotein particle. (Gene Ontology, GO_0034370)

Link: http://amigo.geneontology.org/amigo/term/GO_0034370
Set type: biological process
Association: gene-biological process associations from curated gene annotations
Measurement: association by literature curation

Genes (9):
APOA4, CETP, LCAT, APOE, LCP1, APOA5, APOA2, LIPC, APOC2
